Organism: Danio rerio
Source: Alliance of Genome Resources disease annotations
Evidence codes: IEA electronic annotation

Associated genes (2):
- trdn (triadin): implicated via orthology, IEA based on TRDN (Hsa)
- fkbp1b (FKBP prolyl isomerase 1B): implicated via orthology, IEA based on Fkbp1b (Mmu)

Further genes annotated to more specific terms (8):
calm1a, calm1b, calm3a, calm3b, casq2, ryr2a, ryr2b, tecrl2b

Disease: catecholaminergic polymorphic ventricular tachycardia
A heart conduction disease characterized by adrenergically induced ventricular tachycardia manifesting as syncope and sudden death during exercise, stress or catecholamine infusion without the presence of structural cardiac abnormalities.
Identifier: DOID:0060674
Synonyms: bidirectional tachycardia induced by catecholamines; catecholamine-induced polymorphic ventricular tachycardia
Parent terms: is a monogenic disease; is a heart conduction disease; is a Ventricular Tachycardia
Child terms with annotated genes: catecholaminergic polymorphic ventricular tachycardia 1 (2); catecholaminergic polymorphic ventricular tachycardia 2 (1); catecholaminergic polymorphic ventricular tachycardia 3 (1); catecholaminergic polymorphic ventricular tachycardia 4 (2); catecholaminergic polymorphic ventricular tachycardia 5 (1); long QT syndrome 16 (2)
